Gene list: Driver genes in UCEC
Species: Homo sapiens
Database: IntOGen compendium of mutational cancer drivers
Parent terms: is a Cancer driver genes, all tumour types

Drivers (71):
- ABL1 (ABL proto-oncogene 1, non-receptor tyrosine kinase): loss of function, (2% of 515 samples, TCGA_WXS_UCEC)
- ABL2 (ABL proto-oncogene 2, non-receptor tyrosine kinase): activating, (2% of 515 samples, TCGA_WXS_UCEC)
- ACVR1 (activin A receptor type 1): activating, (4% of 515 samples, TCGA_WXS_UCEC)
- ACVR2A (activin A receptor type 2A): activating, (2% of 515 samples, TCGA_WXS_UCEC)
- AKAP9 (A-kinase anchoring protein 9): activating, (11% of 44 samples, PCAWG_WGS_UTERUS_ADENOCA)
- AKT1 (AKT serine/threonine kinase 1): activating, (5% of 101 samples, CPTAC_WXS_UCEC_2020); (5% of 44 samples, PCAWG_WGS_UTERUS_ADENOCA); 1 more
- ARHGAP35 (Rho GTPase activating protein 35): loss of function, (6% of 32 samples, HARTWIG_WGS_UCEC_2023); (8% of 101 samples, CPTAC_WXS_UCEC_2020); 2 more
- ARID1A (AT-rich interaction domain 1A): loss of function, (28% of 32 samples, HARTWIG_WGS_UCEC_2023); (32% of 101 samples, CPTAC_WXS_UCEC_2020); 2 more
- ARID1B (AT-rich interaction domain 1B): loss of function, (7% of 101 samples, CPTAC_WXS_UCEC_2020)
- ATF7IP (activating transcription factor 7 interacting protein): loss of function, (3% of 515 samples, TCGA_WXS_UCEC)
- ATM (ATM serine/threonine kinase): loss of function, (7% of 515 samples, TCGA_WXS_UCEC)
- BCOR (BCL6 corepressor): activating, (10% of 101 samples, CPTAC_WXS_UCEC_2020); (7% of 44 samples, PCAWG_WGS_UTERUS_ADENOCA); 1 more
- BIRC6 (baculoviral IAP repeat containing 6): ambiguous mode, (5% of 101 samples, CPTAC_WXS_UCEC_2020) | activating, (5% of 44 samples, PCAWG_WGS_UTERUS_ADENOCA)
- BRAF (B-Raf proto-oncogene, serine/threonine kinase): activating, (1% of 515 samples, TCGA_WXS_UCEC)
- CCND1 (cyclin D1): loss of function, (5% of 515 samples, TCGA_WXS_UCEC)
- CDC73 (cell division cycle 73): activating, (7% of 101 samples, CPTAC_WXS_UCEC_2020)
- CDH10 (cadherin 10): activating, (5% of 44 samples, PCAWG_WGS_UTERUS_ADENOCA)
- CHD4 (chromodomain helicase DNA binding protein 4): activating, (16% of 32 samples, HARTWIG_WGS_UCEC_2023); (11% of 44 samples, PCAWG_WGS_UTERUS_ADENOCA); 1 more
- CSMD3 (CUB and Sushi multiple domains 3): loss of function, (10% of 101 samples, CPTAC_WXS_UCEC_2020) | activating, (14% of 44 samples, PCAWG_WGS_UTERUS_ADENOCA)
- CTCF (CCCTC-binding factor): loss of function, (9% of 32 samples, HARTWIG_WGS_UCEC_2023); (14% of 101 samples, CPTAC_WXS_UCEC_2020); 1 more
- CTNNB1 (catenin beta 1): activating, (12% of 32 samples, HARTWIG_WGS_UCEC_2023); (24% of 101 samples, CPTAC_WXS_UCEC_2020); 2 more
- DICER1 (dicer 1, ribonuclease III): activating, (4% of 515 samples, TCGA_WXS_UCEC)
- EIF1AX (eukaryotic translation initiation factor 1A X-linked): activating, (3% of 101 samples, CPTAC_WXS_UCEC_2020); (2% of 515 samples, TCGA_WXS_UCEC)
- ERBB2 (erb-b2 receptor tyrosine kinase 2): activating, (3% of 515 samples, TCGA_WXS_UCEC)
- ERBB3 (erb-b2 receptor tyrosine kinase 3): activating, (4% of 515 samples, TCGA_WXS_UCEC)
- ESR1 (estrogen receptor 1): activating, (3% of 515 samples, TCGA_WXS_UCEC)
- FAM135B (family with sequence similarity 135 member B): loss of function, (6% of 32 samples, HARTWIG_WGS_UCEC_2023)
- FAT1 (FAT atypical cadherin 1): loss of function, (7% of 44 samples, PCAWG_WGS_UTERUS_ADENOCA); (10% of 515 samples, TCGA_WXS_UCEC)
- FBXW7 (F-box and WD repeat domain containing 7): loss of function, (16% of 32 samples, HARTWIG_WGS_UCEC_2023); (9% of 44 samples, PCAWG_WGS_UTERUS_ADENOCA) | activating, (6% of 101 samples, CPTAC_WXS_UCEC_2020); (10% of 515 samples, TCGA_WXS_UCEC)
- FGFR2 (fibroblast growth factor receptor 2): activating, (12% of 32 samples, HARTWIG_WGS_UCEC_2023); (10% of 101 samples, CPTAC_WXS_UCEC_2020); 1 more
- FGFR4 (fibroblast growth factor receptor 4): loss of function, (2% of 101 samples, CPTAC_WXS_UCEC_2020)
- FLT4 (fms related receptor tyrosine kinase 4): loss of function, (6% of 32 samples, HARTWIG_WGS_UCEC_2023)
- FOXA2 (forkhead box A2): loss of function, (5% of 44 samples, PCAWG_WGS_UTERUS_ADENOCA); (4% of 515 samples, TCGA_WXS_UCEC)
- ING1 (inhibitor of growth family member 1): loss of function, (2% of 515 samples, TCGA_WXS_UCEC)
- INPPL1 (inositol polyphosphate phosphatase like 1): loss of function, (4% of 515 samples, TCGA_WXS_UCEC)
- JAK1 (Janus kinase 1): loss of function, (2% of 101 samples, CPTAC_WXS_UCEC_2020); (4% of 515 samples, TCGA_WXS_UCEC)
- KMT2C (lysine methyltransferase 2C): loss of function, (9% of 515 samples, TCGA_WXS_UCEC)
- KMT2D (lysine methyltransferase 2D): loss of function, (12% of 101 samples, CPTAC_WXS_UCEC_2020); (15% of 515 samples, TCGA_WXS_UCEC)
- KRAS (KRas proto-oncogene, GTPase): activating, (16% of 32 samples, HARTWIG_WGS_UCEC_2023); (29% of 101 samples, CPTAC_WXS_UCEC_2020); 2 more
- LSM14A (LSM14A mRNA processing body assembly factor): activating, (1% of 515 samples, TCGA_WXS_UCEC)
- LZTR1 (leucine zipper like post translational regulator 1): activating, (3% of 515 samples, TCGA_WXS_UCEC)
- MAP3K1 (mitogen-activated protein kinase kinase kinase 1): loss of function, (3% of 101 samples, CPTAC_WXS_UCEC_2020); (4% of 515 samples, TCGA_WXS_UCEC)
- MAX (MYC associated transcriptional regulator X): activating, (3% of 101 samples, CPTAC_WXS_UCEC_2020); (2% of 515 samples, TCGA_WXS_UCEC)
- MECOM (MDS1 and EVI1 complex locus): loss of function, (3% of 515 samples, TCGA_WXS_UCEC)
- MED12 (mediator complex subunit 12): loss of function, (6% of 101 samples, CPTAC_WXS_UCEC_2020)
- MTOR (mechanistic target of rapamycin kinase): activating, (7% of 44 samples, PCAWG_WGS_UTERUS_ADENOCA); (6% of 515 samples, TCGA_WXS_UCEC)
- MYCN (MYCN proto-oncogene, bHLH transcription factor): activating, (3% of 515 samples, TCGA_WXS_UCEC)
- NCKIPSD (NCK interacting protein with SH3 domain): loss of function, (9% of 32 samples, HARTWIG_WGS_UCEC_2023)
- NFE2L2 (NFE2 like bZIP transcription factor 2): activating, (5% of 515 samples, TCGA_WXS_UCEC)
- NRAS (NRAS proto-oncogene, GTPase): activating, (2% of 515 samples, TCGA_WXS_UCEC)
- NSD1 (nuclear receptor binding SET domain protein 1): loss of function, (12% of 32 samples, HARTWIG_WGS_UCEC_2023); (8% of 101 samples, CPTAC_WXS_UCEC_2020)
- PBRM1 (polybromo 1): loss of function, (3% of 515 samples, TCGA_WXS_UCEC)
- PIK3CA (phosphatidylinositol-4,5-bisphosphate 3-kinase catalytic subunit alpha): activating, (41% of 32 samples, HARTWIG_WGS_UCEC_2023); (35% of 101 samples, CPTAC_WXS_UCEC_2020); 2 more
- PIK3R1 (phosphoinositide-3-kinase regulatory subunit 1): loss of function, (16% of 32 samples, HARTWIG_WGS_UCEC_2023); (23% of 44 samples, PCAWG_WGS_UTERUS_ADENOCA); 1 more | activating, (19% of 101 samples, CPTAC_WXS_UCEC_2020)
- POLQ (DNA polymerase theta): activating, (7% of 44 samples, PCAWG_WGS_UTERUS_ADENOCA)
- PPP2R1A (protein phosphatase 2 scaffold subunit Aalpha): activating, (16% of 32 samples, HARTWIG_WGS_UCEC_2023); (9% of 101 samples, CPTAC_WXS_UCEC_2020); 2 more
- PTEN (phosphatase and tensin homolog): loss of function, (31% of 32 samples, HARTWIG_WGS_UCEC_2023); (50% of 101 samples, CPTAC_WXS_UCEC_2020); 1 more | activating, (20% of 44 samples, PCAWG_WGS_UTERUS_ADENOCA)
- PTPN13 (protein tyrosine phosphatase non-receptor type 13): activating, (5% of 101 samples, CPTAC_WXS_UCEC_2020)
- RB1 (RB transcriptional corepressor 1): loss of function, (3% of 515 samples, TCGA_WXS_UCEC)
- RBM39 (RNA binding motif protein 39): activating, (2% of 515 samples, TCGA_WXS_UCEC)
- RNF213 (ring finger protein 213): loss of function, (9% of 32 samples, HARTWIG_WGS_UCEC_2023)
- RNF43 (ring finger protein 43): loss of function, (3% of 515 samples, TCGA_WXS_UCEC)
- RRAS2 (RAS related 2): activating, (5% of 101 samples, CPTAC_WXS_UCEC_2020); (1% of 515 samples, TCGA_WXS_UCEC)
- SETDB1 (SET domain bifurcated histone lysine methyltransferase 1): activating, (4% of 101 samples, CPTAC_WXS_UCEC_2020)
- SOS1 (SOS Ras/Rac guanine nucleotide exchange factor 1): activating, (3% of 515 samples, TCGA_WXS_UCEC)
- SOX17 (SRY-box transcription factor 17): activating, (4% of 515 samples, TCGA_WXS_UCEC)
- SPOP (speckle type BTB/POZ protein): activating, (7% of 515 samples, TCGA_WXS_UCEC)
- STAG2 (STAG2 cohesin complex component): loss of function, (9% of 32 samples, HARTWIG_WGS_UCEC_2023)
- TP53 (tumor protein p53): loss of function, (44% of 32 samples, HARTWIG_WGS_UCEC_2023); (23% of 101 samples, CPTAC_WXS_UCEC_2020); 2 more
- U2AF1 (U2 small nuclear RNA auxiliary factor 1): activating, (2% of 515 samples, TCGA_WXS_UCEC)
- ZFHX3 (zinc finger homeobox 3): loss of function, (10% of 101 samples, CPTAC_WXS_UCEC_2020); (5% of 44 samples, PCAWG_WGS_UTERUS_ADENOCA); 1 more
